Zbtb33 (zinc finger and BTB domain containing 33)
Mus musculus, TFLink, small- and large-scale evidence

Targets (6):
Bcl6 Ctnnb1 Mmp7 Rapsn Wnt11 Zbtb35
